Organism: Homo sapiens
Source: Harmonizome dataset CCLE Cell Line Gene Mutation Profiles
Set type: cell line
Association: gene-cell line associations by mutation of gene in cell line
Measurement: gene mutation by hybrid capture sequencing

Genes (79):
ABL2, ACVR2B, ADAM28, ADAM29, AKAP12, ALPK1, ALPK2, ARID1A, ASPH, ATP13A5, AURKC, CACNB2, CAMK2A, CBL, CDK11B, CEP43, CHD9, CLTCL1, CTBP2, CXCL12, EPHA6, EPHB6, ERCC4, ETV1, FGFR3,
FLI1, FN1, GCNT2, GPC3, GRIA3, GUCY2C, GUCY2D, HIF1A, HSP90B1, ILK, INHBA, ITPR2, KAT6B, KLK7, LGR5, MAF, MAML2, MAML3, MAP3K1, MAP3K14, MAP3K4, MECOM, MLLT3, MOK, MSH3,
NCAM1, NCOA3, NEK3, NFIA, NPR1, NR1H2, PAX3, PDE4DIP, PDGFRA, PER1, PGGT1B, PIK3C2G, PIK3CB, PLK3, PRKCA, PRKDC, RALB, RBBP8, RBL2, RBPJ, RECQL4, STARD3, STK26, STK31, TLR3,
TMEM123, TYRO3, VEGFC, ZNF521

Set: BDCM
